GO term: generation of catalytic spliceosome for first transesterification step
Species: Rattus norvegicus
Database: Gene Ontology annotations
Description: Formation of a catalytic spliceosome complex ready to perform the first splicing reaction. This occurs by an ATP-dependent conformational change of the pre-catalytic spliceosome.
Identifier: GO:0000349
Synonyms: formation of catalytic spliceosome for first transesterification step
Parent terms: is a protein-RNA complex assembly; part of spliceosomal conformational changes to generate catalytic conformation
Aspect: biological process
Evidence codes: IBA biological aspect of ancestor; IEA electronic annotation

Genes annotated directly (1):
- Xab2 (XPA binding protein 2): involved in, IBA

Genes annotated directly: involved in, IEA (4):
Yju2, LOC134482366, LOC134479427, Yju2l1
